Organism: Homo sapiens
Source: Harmonizome
Gene-disease associations sourced from curated repositories, GWAS catalogues, animal models and the scientific literature

## Mercury Poisoning, Organic
Genes: JUN, S100B

## Striatal Degeneration, Autosomal Dominant
Genes: PDE3B, PDE8B

## Inherited Cutis Laxa
Genes: ELN

## Ischemic Peripheral Neuropathy
Genes: VEGFA

## Single Lineage Myelodysplasia
Genes: TET2

## Methylmalonate Semialdehyde Dehydrogenase Deficiency
Genes: ALDH6A1, BBOF1

## Midline Nasal Groove
An abnormal groove on the midline of the nose that may extend to the nasal tip. (Human Phenotype Ontology, HP_0004112)
Genes: ALX3, FRAS1, FREM2, GRIP1

## Anterior Ischemic Optic Neuropathy
Genes: IFNA2, ITGB3, MTHFR, VEGFA

## Adult Pineocytoma
Genes: ASMT

## 6Q Terminal Deletion Syndrome
Genes: ERMARD

## Androgen Insensitivity, Partial, With Breast Cancer
Genes: AR

## Thyroid Tumor Metastasis
Genes: HPSE, HSPG2, SDC2

## Blood Group Deletion Syndrome
Genes: DMD, HTT, KEL, PIK3C2A, VPS13A, XK

## Hereditary Multiple Osteochondromas
Genes: EXT1, EXT2

## Postoperative Myocardial Infarction
Genes: MBL2, P2RY12

## Other Cardiomyopathies
Genes: DSP, JUP, RPSA, RYR2

## Juvenile Neuroaxonal Dystrophy
Genes: NAGA, TECPR2

## Marasmus
Genes: LAMA2, PIGR, PTGS2

## Acid Phosphatase Deficiency
Genes: ACP2

## Postmenopausal Atrophic Vaginitis
Genes: CSH1, CSH2, CYP19A1, ERCC8, HSPA9

## Follicular Ichthyosis
Genes: MBTPS2

## Adhesion Of Intestine
Genes: CHPT1, DHDDS, HGF, MADCAM1, SPINT1, ST14

## Papillary Carcinoma
A carcinoma that is derived_from epithelial cells with finger like projections. (Human Disease Ontology, DOID_3113)
Genes: AREG, BRAF, CA9, KRAS, RET

## Hirschsprung Disease, Cardiac Defects, And Autonomic Dysfunction
Genes: ECE1

## Metastatic Cervical Squamous Cell Carcinoma, Not Otherwise Specified
Genes: SNAI1, YBX1

## Peutz-Jeghers Polyps Of Small Bowel
Genes: STK11

## X-Linked, Spastic Paraplegia, Hereditary
Genes: CYP7B1, PLP1, PNPLA6, PQBP1, TECPR2

## Asteroid Hyalosis
Genes: ARL3, COL2A1

## Structural Heart Defects And Renal Anomalies Syndrome
Genes: TMEM260

## Autoimmune Crescentic Glomerulonephritis
Genes: TNFRSF6B


Collection: DisGeNET Gene-Disease Associations
